# carboxypeptidase activity (GO:0004180)

Organism: Caenorhabditis elegans
Source: WormEnrichr library GO Molecular Function AutoRIF Predicted zscore
Set type: genes predicted for the term from their co-expression with genes already linked to it

Genes (200):
ckr-1, lgc-46, glb-25, daf-37, gpa-7, unc-80, F32B5.7, twk-39, dgk-3, kcc-2, npr-10, acy-2, unc-64, qui-1, dop-3, T12A7.2, prhg-1, dop-5, lgc-39, egl-2, unc-31, ssr-2, R10F2.5, arcp-1, cpna-4,
rgs-6, T28D6.5, nanp-1, Y54G2A.26, npr-16, ubc-17, F54C9.7, mgl-2, srsy-2, npr-43, scd-2, rab-3, mec-1, crf-1, dop-1, ncx-4, nlp-18, seb-3, tyra-3, apt-9, pghm-1, egl-21, F10E7.9, dgk-5, rimb-1,
dyn-1, kin-1, nrsn-1, drn-1, unc-2, frpr-9, tbc-8, nhr-6, F54G2.1, T11F9.1, nssp-61, trk-1, VM106R.1, ZK721.3, npr-2, lron-5, gbb-1, nssp-70, F19C6.3, tag-180, xbx-5, K02F2.5, unc-10, cwp-5, jnk-1,
glr-3, npr-3, marc-5, amt-3, unc-77, npr-7, cal-4, syd-1, K11H12.9, pitp-1, lge-1, cpx-2, pll-1, exp-2, pde-4, F46B6.9, flp-18, sta-1, ubc-21, abts-3, frm-8, F20A1.4, glr-5, tom-1, lgc-56,
irld-2, sipa-1, ZC581.9, clh-2, Y119C1B.3, unc-9, daf-5, nhr-157, unc-18, lgc-57, cpna-5, cah-6, F28E10.1, unc-7, egl-3, ida-1, unc-25, zig-5, rbf-1, unc-103, snt-4, T13A10.2, npr-18, pde-1, pde-3,
sbt-1, cha-1, cho-1, gar-1, shl-1, unc-17, mec-4, F21D12.3, ilcr-1, W05H12.1, trp-2, cab-1, dmsr-5, npr-27, madd-4, D1005.6, pdf-1, dmsr-8, pdfr-1, gpcp-1, gar-2, frpr-5, dop-2, unc-13, nca-2,
gbb-2, F25E5.16, dgk-1, R02D5.6, K09E4.4, ckr-2, C03H5.6, cdka-1, aexr-3, mfsd-6, H10E21.5, fbxa-152, nlp-14, K09E9.4, mod-1, sul-2, tbc-16, unc-79, gpa-3, twk-2, glb-24, nep-11, nlp-13, W05F2.7, slo-2,
nlp-8, str-38, snet-1, nrx-1, eat-4, kcnl-1, glc-3, flp-1, mpz-1, flp-9, frpr-18, unc-41, DH11.5, kvs-3, mec-18, rpy-1, ptl-1, frpr-2, kcnl-3, lgc-58, ceh-24, mgl-3, jip-1, egl-36, cest-19
